microRNA set: Golgi vesicle budding (GO:0048194)
Species: Homo sapiens
Database: miEAA, GO Annotations indirect mature

microRNAs (97):
hsa-miR-1-3p hsa-miR-106a-3p hsa-miR-10b-3p hsa-miR-1225-3p hsa-miR-1233-3p hsa-miR-1269a hsa-miR-1269b hsa-miR-1273h-5p hsa-miR-128-3p hsa-miR-1288-5p hsa-miR-1299 hsa-miR-134-5p hsa-miR-149-3p hsa-miR-155-5p hsa-miR-15a-5p hsa-miR-16-5p hsa-miR-1827 hsa-miR-1910-3p hsa-miR-193b-3p hsa-miR-204-5p hsa-miR-211-5p hsa-miR-218-5p hsa-miR-219b-3p hsa-miR-302c-5p hsa-miR-302f
hsa-miR-30b-3p hsa-miR-30c-1-3p hsa-miR-30c-2-3p hsa-miR-3126-5p hsa-miR-3190-3p hsa-miR-320b hsa-miR-335-5p hsa-miR-3529-3p hsa-miR-3614-5p hsa-miR-3649 hsa-miR-3680-3p hsa-miR-3689a-3p hsa-miR-3689b-3p hsa-miR-3689c hsa-miR-378j hsa-miR-3938 hsa-miR-4257 hsa-miR-4482-3p hsa-miR-450b-5p hsa-miR-4514 hsa-miR-4520-2-3p hsa-miR-4529-3p hsa-miR-4692 hsa-miR-4728-5p hsa-miR-4752
hsa-miR-4755-5p hsa-miR-4780 hsa-miR-4782-5p hsa-miR-491-3p hsa-miR-493-3p hsa-miR-5006-3p hsa-miR-5009-5p hsa-miR-507 hsa-miR-516b-5p hsa-miR-543 hsa-miR-557 hsa-miR-5584-3p hsa-miR-5706 hsa-miR-6077 hsa-miR-623 hsa-miR-6500-3p hsa-miR-6511a-5p hsa-miR-6715b-3p hsa-miR-6779-5p hsa-miR-6780a-5p hsa-miR-6780b-3p hsa-miR-6785-5p hsa-miR-6788-5p hsa-miR-6799-5p hsa-miR-6801-5p
hsa-miR-6807-5p hsa-miR-6808-5p hsa-miR-6832-3p hsa-miR-6833-5p hsa-miR-6839-5p hsa-miR-6840-3p hsa-miR-6847-5p hsa-miR-6861-3p hsa-miR-6873-5p hsa-miR-6875-5p hsa-miR-6881-3p hsa-miR-6883-5p hsa-miR-6893-5p hsa-miR-7-5p hsa-miR-7106-5p hsa-miR-7159-3p hsa-miR-7847-3p hsa-miR-7850-5p hsa-miR-8058 hsa-miR-877-3p hsa-miR-887-5p hsa-miR-940
